# myotonia congenita

Organism: Saccharomyces cerevisiae S288C
Source: Alliance of Genome Resources disease annotations
Evidence codes: IEA electronic annotation

A muscle tissue disease that is characterized by slow muscle relaxation associated with hyperexcitation of the muscle fibres.

Associated genes (3):
- CCH1 (calcium channel protein CCH1): implicated via orthology, IEA based on SCN4A (Hsa)
- DML1 (Dml1p): implicated via orthology, IEA based on mst (Dme)
- MYO1 (myosin 1): implicated via orthology, IEA based on Mhc (Dme)

Identifier: DOID:2106
Synonyms: Batten Turner congenital myopathy; Congenital Myotonia; Generalized Myotonia; Generalized Myotonias; myotonia levior; Thomsen and Becker disease
Parent terms: is a physical disorder; is a congenital myopathy; is a myotonic disease; is a Nervous System Heredodegenerative Disorders
